Organism: Rattus norvegicus
Source: miEAA, SM2miR mature

microRNAs (58):
- rno-let-7b-5p
- rno-let-7c-5p
- rno-let-7d-3p
- rno-let-7d-5p
- rno-let-7e-5p
- rno-miR-1-3p
- rno-miR-10a-5p
- rno-miR-142-3p
- rno-miR-146b-5p
- rno-miR-15b-5p
- rno-miR-17-5p
- rno-miR-184
- rno-miR-185-5p
- rno-miR-193a-3p
- rno-miR-199a-5p
- rno-miR-19a-3p
- rno-miR-19b-3p
- rno-miR-204-3p
- rno-miR-206-3p
- rno-miR-20a-5p
- rno-miR-20b-5p
- rno-miR-21-5p
- rno-miR-212-3p
- rno-miR-214-3p
- rno-miR-219a-5p
- rno-miR-22-3p
- rno-miR-221-3p
- rno-miR-222-3p
- rno-miR-223-3p
- rno-miR-24-3p
- rno-miR-27b-3p
- rno-miR-29a-3p
- rno-miR-29b-3p
- rno-miR-29c-3p
- rno-miR-30b-3p
- rno-miR-30c-1-3p
- rno-miR-30c-2-3p
- rno-miR-31a-5p
- rno-miR-320-3p
- rno-miR-325-5p
- rno-miR-329-3p
- rno-miR-331-3p
- rno-miR-338-5p
- rno-miR-339-3p
- rno-miR-340-5p
- rno-miR-342-3p
- rno-miR-34b-5p
- rno-miR-34c-5p
- rno-miR-363-5p
- rno-miR-382-3p
- rno-miR-409a-5p
- rno-miR-466c-5p
- rno-miR-471-5p
- rno-miR-483-3p
- rno-miR-484
- rno-miR-532-5p
- rno-miR-7a-5p
- rno-miR-92b-3p

microRNA set: Isoproterenol
